Phenotype: glucagon secreting cell
Species: Danio rerio
Database: ZFIN single-gene phenotypes, by affected structure or process
Identifier: ZFA:0009103
Synonyms: glucagon secreting cells
Parent terms: is a peptide hormone secreting cell
Child terms with annotated genes: pancreatic A cell (10)
Aspect: zebrafish anatomy

Genes whose perturbation gives this phenotype (4):
- arxa (aristaless related homeobox a): (decreased amount) WT + MO3-arxa ZDB-PUB-121220-40
- nkx6-1 (NK6 homeobox 1): (decreased amount) nkx6.1<ulg005/ulg005> (AB) ZDB-PUB-150904-11
- pax4 (paired box 4): (increased amount) WT + MO1-pax4 ZDB-PUB-121220-40
- sox4b (SRY-box transcription factor 4b): (decreased amount) AB + MO2-sox4b ZDB-PUB-050803-9; (decreased amount) AB + MO1-sox4b ZDB-PUB-050803-9

Further genes annotated to more specific terms (8):
gcgra, tm4sf4, gcgrb, myt1b, bbs1, hhex, pax6b, bbs4
